Organism: Homo sapiens
Source: Enrichr library Reactome 2022
Set type: genes taking part in a curated pathway
Resource: https://reactome.org/download-data

Genes (10):
CCT2 CCT3 CCT4 CCT5 CCT6A CCT6B CCT7 CCT8 POTEF TCP1

Gene list: Folding Of Actin By CCT/TriC R-HSA-390450
